# TG(15:0/18:3(9Z,12Z,15Z)/20:3n6)

Organism: Homo sapiens
Source: Harmonizome dataset HMDB Metabolites of Enzymes
Set type: metabolite
Association: protein-metabolite associations by manual literature curation
Measurement: association by literature curation

Genes (34):
- PLB1 (phospholipase B1)
- LIPG (lipase G, endothelial type)
- MOGAT1 (monoacylglycerol O-acyltransferase 1)
- CPT1B (carnitine palmitoyltransferase 1B)
- CEL (carboxyl ester lipase)
- PNLIP (pancreatic lipase)
- P4HB (prolyl 4-hydroxylase subunit beta)
- CETP (cholesteryl ester transfer protein)
- SLC27A1 (solute carrier family 27 member 1)
- LIPF (lipase F, gastric type)
- LIPA (lipase A, lysosomal acid type)
- DGAT1 (diacylglycerol O-acyltransferase 1)
- APOC3 (apolipoprotein C3)
- MOGAT2 (monoacylglycerol O-acyltransferase 2)
- MTTP (microsomal triglyceride transfer protein)
- APOA4 (apolipoprotein A4)
- LIPE (lipase E, hormone sensitive type)
- APOB (apolipoprotein B)
- CES1 (carboxylesterase 1)
- MOGAT3 (monoacylglycerol O-acyltransferase 3)
- PNPLA4 (patatin like domain 4, phospholipase and triacylglycerol lipase)
- APOA5 (apolipoprotein A5)
- LIPC (lipase C, hepatic type)
- MGLL (monoglyceride lipase)
- PNLIPRP1 (pancreatic lipase related protein 1)
- APOA1 (apolipoprotein A1)
- DGAT2 (diacylglycerol O-acyltransferase 2)
- PNLIPRP2 (pancreatic lipase related protein 2 (gene/pseudogene))
- CPT1A (carnitine palmitoyltransferase 1A)
- CD36 (CD36 molecule (CD36 blood group))
- PNPLA3 (patatin like domain 3, 1-acylglycerol-3-phosphate O-acyltransferase)
- LPL (lipoprotein lipase)
- CPT2 (carnitine palmitoyltransferase 2)
- APOE (apolipoprotein E)

Link: http://www.hmdb.ca/metabolites/HMDB43644
